interleukin-1, type I, activating receptor activity
Homo sapiens, Gene Ontology annotations

Combining with interleukin-1 to initiate a change in cell activity via signaling pathways and mediated by adaptor proteins.

Identifier: GO:0004909
Synonyms: IL-1 type I, activating binding; IL-1 type I, activating receptor; interleukin-1 activating receptor activity; interleukin-1 type I receptor activity
Parent terms: is a interleukin-1 receptor activity
Aspect: molecular function
Evidence codes: IEA electronic annotation; NAS non-traceable author statement; TAS traceable author statement

Genes annotated directly (2):
- IL36R (interleukin 36 receptor): enables, IEA
- IL1R1 (interleukin 1 receptor type 1): enables, TAS PMID:9120302; IEA

Complexes and other annotated entities (6):
- Interleukin-1 alpha-membrane-bound receptor type 1 complex: enables, NAS PMID:33482337
- Interleukin-1 alpha-soluble receptor type 1 complex: enables, NAS PMID:33482337
- Interleukin-1 beta ligand-membrane bound receptor type 1 complex: enables, NAS PMID:23847621
- Interleukin-1 beta ligand-soluble receptor type 1 complex: enables, NAS PMID:23847621
- Precursor interleukin-1 alpha-membrane-bound receptor type 1 complex: enables, NAS PMID:33482337
- Precursor interleukin-1 alpha-soluble receptor type 1 complex: enables, NAS PMID:33482337
